Organism: Rattus norvegicus
Source: Gene Ontology annotations
Aspect: biological process
Evidence codes: ISO sequence orthology

Genes annotated directly (1):
- Shh (sonic hedgehog signaling molecule): acts upstream of or within, ISO

Further genes annotated to more specific terms (6):
- Atf5 (activating transcription factor 5)
- Gbx2 (gastrulation brain homeobox 2)
- Psmg1 (proteasome assembly chaperone 1)
- Rere (arginine-glutamic acid dipeptide repeats)
- Rora (RAR-related orphan receptor A)
- Zfp423 (zinc finger protein 423)

GO term: cell proliferation in external granule layer
The multiplication or reproduction of neuroblasts resulting in the expansion of a cell population in the external granule layer of the hindbrain. The external granule layer is the layer that originates from the rostral half of the rhombic lip in the first rhombomere.
Identifier: GO:0021924
Parent terms: is a cell proliferation in hindbrain
Child terms with annotated genes: cerebellar granule cell precursor proliferation (7)
